c-terminal protein lipidation
Homo sapiens, Harmonizome dataset GO Biological Process Annotations 2015

The covalent attachment of a lipid group to the carboxy terminus of a protein. (Gene Ontology, GO_0006501)

Link: http://amigo.geneontology.org/amigo/term/GO:0006501
Set type: biological process

Genes (32):
- ATG4A (autophagy related 4A cysteine peptidase)
- PIGK (phosphatidylinositol glycan anchor biosynthesis class K)
- PIGL (phosphatidylinositol glycan anchor biosynthesis class L)
- PIGP (phosphatidylinositol glycan anchor biosynthesis class P)
- DPM3 (dolichyl-phosphate mannosyltransferase subunit 3, regulatory)
- DPM1 (dolichyl-phosphate mannosyltransferase subunit 1, catalytic)
- ATG12 (autophagy related 12)
- PIGW (phosphatidylinositol glycan anchor biosynthesis class W)
- PIGQ (phosphatidylinositol glycan anchor biosynthesis class Q)
- ATG5 (autophagy related 5)
- PGAP1 (post-GPI attachment to proteins inositol deacylase 1)
- PIGA (phosphatidylinositol glycan anchor biosynthesis class A)
- GPAA1 (glycosylphosphatidylinositol anchor attachment 1)
- PIGT (phosphatidylinositol glycan anchor biosynthesis class T)
- PIGU (phosphatidylinositol glycan anchor biosynthesis class U)
- PIGF (phosphatidylinositol glycan anchor biosynthesis class F)
- PLAUR (plasminogen activator, urokinase receptor)
- DPM2 (dolichyl-phosphate mannosyltransferase subunit 2, regulatory)
- ATG4C (autophagy related 4C cysteine peptidase)
- ATG7 (autophagy related 7)
- PIGS (phosphatidylinositol glycan anchor biosynthesis class S)
- ATG4D (autophagy related 4D cysteine peptidase)
- PIGN (phosphatidylinositol glycan anchor biosynthesis class N)
- PIGG (phosphatidylinositol glycan anchor biosynthesis class G (EMM blood group))
- PIGV (phosphatidylinositol glycan anchor biosynthesis class V)
- PIGB (phosphatidylinositol glycan anchor biosynthesis class B)
- PIGX (phosphatidylinositol glycan anchor biosynthesis class X)
- PIGO (phosphatidylinositol glycan anchor biosynthesis class O)
- PIGC (phosphatidylinositol glycan anchor biosynthesis class C)
- PIGM (phosphatidylinositol glycan anchor biosynthesis class M)
- PIGH (phosphatidylinositol glycan anchor biosynthesis class H)
- ATG4B (autophagy related 4B cysteine peptidase)
